HCC2998
Homo sapiens, Harmonizome dataset Sanger Dependency Map Cancer Cell Line Proteomics

Link: https://cellmodelpassports.sanger.ac.uk/passports/SIDM00118
Set type: cell line
Association: gene-cell line associations by differential expression of genes across cell lines
Measurement: protein expression by mass spectrometry

Higher abundance (99):
ABHD11, ACAA2, ACY1, ALDH2, ANXA4, AP1S1, ARHGEF16, ARMC8, ATP4A, BCHE, BICD2, BUD13, C2CD5, CDCA2, CDH17, CHI3L1, CHURC1, CLPP, CNNM3, COL6A1, CORO1B, CYB5B, DDAH1, DDRGK1, DHRS1,
DLAT, DLD, DNAJB14, DNAJC3, EI24, EML3, ENDOD1, EPHA1, ERP29, EVC2, EXOSC7, EXOSC8, FIS1, GEMIN4, HMCES, HMGA1, HSPA6, IFI16, IFT140, INF2, LAD1, LAMTOR2, LCMT1, LGALS3, LIN54,
LINC00919, LMO7, LRCH4, LSM4, MAGI3, MAP7, MDH2, MEPCE, METAP1, MIPEP, MUC13, MYO18A, NEDD1, NUDT9, OSBP, PCBD1, PDXDC1, PLOD2, PLS1, POP7, PPP1R21, PPP2R1B, PRPF40A, RABEPK, RBM10,
RTL1, SETD1A, SH3KBP1, SIAE, SLC12A2, SNX33, SRRM2, SSBP1, STX3, SUCLA2, SURF6, TADA1, TAF10, TES, TEX264, TIMCC, TMUB1, TNFRSF10A, TST, TUBB4A, TXN, UFM1, XYLT2, ZC3H18

Lower abundance (98):
NUDT4, PRKRIP1, ACBD6, PBRM1, ABI2, APOB, NCOA2, VPS52, CWC25, MGAT1, UNC119B, KIF20B, MED9, GBE1, STAU2, ITCH, LOC105378547, MADD, IBA57, BLVRA, PIGT, LAMC1, NR3C1, ATXN7L3B, ERVK-5,
SIRT3, SLC7A3, POFUT1, PCID2, MTG2, TAOK3, PABPC3, ZBED1, CCDC22, UQCR10, PNMA1, IGSF1, ADGRG1, CHCHD4, MKKS, ISYNA1, GOLPH3, PSMG4, NIPSNAP3A, ATAD2, DNAJC21, OCRL, MED1, INTS1, SLC25A12,
SH3PXD2B, HID1, KRT33B, TBC1D20, LOC101928860, ROBO1, DAD1, MYH10, RPS10P5, HK1, EMG1, MTND2P3, CLCN7, ANAPC1, ARL6IP6, COG7, NCAPD2, VMA22, PABPC4, ZNHIT2, PNO1, CIT, TSPAN3, SNTB2, GTF2E1,
ACO1, MMP2, NR4A2, NOC3L, PRKDC, B3GNT3, SORBS1, CKAP4, C11orf68, MLH1, POLE, AGO4, SMPD4, TAMM41, SLC27A1, COL1A1, NAA25, MOSPD2, UBXN6, PRR11, HAUS3, DDA1, UBE2R2
